Gene list: Ubiquitin ligase complex
Species: Homo sapiens
Database: Enrichr library Jensen COMPARTMENTS
Set type: proteins located in a subcellular compartment
Resource: http://compartments.jensenlab.org/

Genes (279):
ABTB1, ABTB2, ABTB3, AMFR, ANAPC1, ANAPC10, ANAPC11, ANAPC13, ANAPC15, ANAPC16, ANAPC2, ANAPC4, ANAPC5, ANAPC7, ANKIB1, ARIH1, ARIH2, ASB10, ASB14, ASB15, ASB16, ASB18, ASB2, ASB3, ASB4,
ATG3, AUP1, BABAM2, BACH1, BACH2, BARD1, BMI1, BRAP, BRCA1, BRCC3, BTBD1, BTBD16, BTBD18, BTBD2, BTBD3, BTBD6, BTBD9, BTRC, BUB1B, C10orf120, CACUL1, CAND1, CBLL1, CBX2, CBX4,
CBX7, CBX8, CCIN, CCNF, CDC16, CDC23, CDC26, CDC27, CDKN1B, CKS1B, CKS1BP7, CKS2, COMMD1, CRBN, CUL1, CUL2, CUL3, CUL4A, CUL4B, CUL5, CUL7, CUL9, DCAF10, DCAF11, DCAF12,
DCAF13, DCAF16, DCAF17, DCAF4, DCAF5, DCAF6, DCAF7, DCAF8, DCUN1D1, DCUN1D2, DCUN1D3, DCUN1D4, DCUN1D5, DDB1, DDB2, DTL, DYRK2, ECD, ELOB, ELOC, ENC1, ERCC8, FBH1, FBXL12, FBXL15,
FBXL19, FBXL2, FBXL22, FBXL3, FBXL4, FBXL5, FBXL7, FBXO10, FBXO11, FBXO15, FBXO17, FBXO2, FBXO21, FBXO24, FBXO25, FBXO27, FBXO31, FBXO32, FBXO39, FBXO4, FBXO44, FBXO6, FBXO7, FBXO8, FBXO9,
FBXW11, FBXW4, FBXW5, FBXW7, FBXW8, GAN, GLMN, GMCL1, GPR37, IKBKG, KBTBD11, KBTBD12, KBTBD13, KBTBD2, KBTBD3, KBTBD4, KBTBD6, KBTBD7, KBTBD8, KCTD10, KCTD13, KCTD17, KCTD2, KCTD5, KEAP1,
KLHDC7A, KLHDC7B, KLHDC8A, KLHL1, KLHL10, KLHL11, KLHL12, KLHL13, KLHL14, KLHL15, KLHL17, KLHL18, KLHL2, KLHL20, KLHL21, KLHL22, KLHL23, KLHL24, KLHL25, KLHL26, KLHL27, KLHL28, KLHL29, KLHL3, KLHL30,
KLHL31, KLHL32, KLHL33, KLHL34, KLHL36, KLHL38, KLHL4, KLHL40, KLHL41, KLHL42, KLHL5, KLHL7, KLHL8, KLHL9, LMO7, MARCHF6, MED1, MED10, MED11, MED12, MED17, MED18, MED20, MED21, MED24,
MED27, MED30, MED31, MED7, MIB2, MPHOSPH8, NEDD4, OS9, OTULIN, PCGF2, PCGF6, PHC1, PHC2, PHC3, PLRG1, PRKN, RAD18, RBCK1, RBX1, RCHY1, RING1, RNF11, RNF14, RNF144B, RNF168,
RNF19A, RNF19B, RNF2, RNF20, RNF216, RNF217, RNF222, RNF31, RNF4, RNF40, RNF7, RNF8, SEL1L, SHARPIN, SKP1, SKP2, SMURF2, SPOP, SPOPL, STUB1, SUGT1, SYVN1, TNFAIP1, TOPORS, TRAF2,
TRAF7, TRPC4AP, TSPAN17, UBE2A, UBE2B, UBE2C, UBE2D1, UBE2D2, UBE2E1, UBE2J2, UBE2L3, UBE2N, UBE2S, UBE2U, UBE2V1, UBE4A, UBE4B, UBR1, UBR2, UBR3, USP33, USP47, VHL, VHLL, WWP1,
WWP2, ZER1, ZYG11A, ZYG11B
